# alcohol dehydrogenase (NAD+) activity

Organism: Gallus gallus
Source: Gene Ontology annotations
Aspect: molecular function
Evidence codes: IBA biological aspect of ancestor; IEA electronic annotation

Catalysis of the reaction: an alcohol + NAD+ = an aldehyde or ketone + NADH + H+.

Genes annotated directly (3):
- ADH1C (alcohol dehydrogenase 1C (class I), gamma polypeptide): enables, IEA
- LOC121106449 (dehydrogenase/reductase SDR family member 9-like): enables, IEA
- ADHFE1 (alcohol dehydrogenase, iron containing 1): enables, IEA; IBA

Further genes annotated to more specific terms (9):
- RDH16 (retinol dehydrogenase 16 (all-trans))
- SORD (sorbitol dehydrogenase)
- ALDH1A2 (aldehyde dehydrogenase 1 family member A2)
- A0A8V0ZWZ7
- DHRS3 (dehydrogenase/reductase 3)
- LOC100859726 (retinol dehydrogenase 7-like)
- RDH10 (retinol dehydrogenase 10 (all-trans))
- RDH8 (retinol dehydrogenase 8)
- ADH6 (alcohol dehydrogenase 6 (class V))

Identifier: GO:0004022
Synonyms: aldo-keto reductase (NAD) activity
Parent terms: is a alcohol dehydrogenase [NAD(P)+] activity
Child terms with annotated genes: L-iditol 2-dehydrogenase (NAD+) activity (1); all-trans-retinol dehydrogenase (NAD+) activity (10)
